Organism: Homo sapiens
Source: Harmonizome dataset Phosphosite Textmining Biological Term Annotations
Set type: biological term
Association: protein-biological term associations by occurrence of biological term in abstracts of publications describing phosphosite on protein
Measurement: association by text-mining

Genes (71):
AGTR1, AKT1, ANTXR1, ANTXR2, ARHGEF7, ARRB1, BAIAP2L1, BCAR1, BIK, CAV1, CSF1R, DAB1, DAG1, DDR2, DNM2, DOCK1, EGFR, EZR, FLT3, GIT2, GRIN2B, GTF2I, ICAM1, IGF2BP1, JAK1,
KCNB1, KCNJ3, KCNQ3, KDR, MAP2K1, MAP2K2, MAPK1, MAPK14, MAPK3, MAPK8, MAPT, MMP14, NOS3, OPRD1, OPRK1, PAK1, PAK2, PLCG1, PPP2CA, PRKCA, PRKCB, PRKCD, PRKCI, PRKCQ, PRKCZ,
PRKD1, PTK2, PTK2B, PTPN6, PTPRE, PTPRJ, PXN, RAF1, RET, ROCK2, RPS6KA1, RPS6KA3, RPS6KB1, SNAI1, SRC, STAT3, TNNI3, TRIP6, UGT2B7, WASF1, WASL

Gene set: src-dependent
